# respiratory chain complex IV assembly

Organism: Homo sapiens
Source: Harmonizome dataset GO Biological Process Annotations 2025
Set type: biological process
Association: gene-biological process associations from curated gene annotations
Measurement: association by literature curation

The aggregation, arrangement and bonding together of a set of components to form respiratory chain complex IV (also known as cytochrome c oxidase), the terminal member of the respiratory chain of the mitochondrion and some aerobic bacteria. Cytochrome c oxidases are multi-subunit enzymes containing from 13 subunits in the mammalian mitochondrial form to 3-4 subunits in the bacterial forms. (Gene Ontology, GO_0008535)

Genes (28):
FASTKD3, COX18, COX20, SMIM20, TIMM21, COA1, UQCC5, TMEM223, COA7, PET100, COA6, COA3, COX19, COX17, COA5, COX16, UQCC6, SLC25A46, COA8, PET117, SCO2, SURF1, STMP1, CEP89, COX14,
COX10, BCS1L, SCO1

Link: http://amigo.geneontology.org/amigo/term/GO:0008535
